# tooth germ

Organism: Homo sapiens
Source: Harmonizome dataset TISSUES Text-mining Tissue Protein Expression Evidence Scores
Set type: tissue
Association: protein-tissue associations from automated text-mining of biomedical literature
Measurement: association by text-mining

A budlike thickening of the dental lamina that is the primordium of a tooth, and in which the enamel knot develops; the collective structures from which a tooth is formed, including the dental follicle, enamel organ, and dental papilla. (BRENDA Tissue and Enzyme Source Ontology, BTO_0001511)

Genes (511):
AMELX AMELY AMBN MMP20 ENAM DSPP KLK4 AMTN TUFT1 ODAM MSX1 MSX2 BMP4 ALPL SHH ALPG ALPP MMP25 PAX9 HEBP1 IBSP BGLAP RUNX2 PITX2 FAM20A
KRT14 BMP2 HACD1 FGF4 SPP1 TNC ODAPH FGF10 LEF1 FAM20C ACP3 DLX3 TNFRSF11B ADAM28 SOSTDC1 SDC1 LHX6 BARX1 CSF1 SP6 FGF1 FN1 NOTCH1 PTHLH FGF3
TGFB1 BTBD16 BGN OSR2 CNNM4 AXIN2 SP7 NOG S100G DLX5 CDH1 PCNA WDR72 QRICH1 DLX4 CLCN7 LAMP1 WDR7 SPARC WNT6 BMP3 NOTCH2 CD44 BMP7 LGR5
DNAH8 CEMP1 SOX2 PTCH2 GLI1 ARHGAP6 NES MNX1 FGF11 WNT10B JAG1 NOTCH2NLA DACT2 PPA1 PTCH1 SLC4A4 SEMA3A SPRY4 MMP2 TNN SLC24A4 PHEX MGP TNFSF11 IL1A
DLX1 MEPE WNT5A BMP6 SPRY1 CALB1 NTF4 SACK1H CTNNB1 DKK2 DCN PRKAR2A HOXC13 CALB2 FBLN7 FAM20B DKK1 FGF14 TENT5A CA2 MAPK8IP2 DACT1 JAG2 KRT19 ZNF84
BSG DPP7 COL1A1 MECOM TIMP2 CLCN5 CA6 MET NR4A3 KLF10 DBX2 WNT3 PDPN EVX2 UNC50 KRT5 KRT8 BCL11B CA11 CALCA FGFR2 ATP6V1B2 RECK PRTG VCAN
SPPL2A NTN3 ITGA6 COL7A1 DNAJB6 MTNR1A LHX8 TP53 SPON1 SLC4A2 SEMA3F CLDN1 DCC NELL1 ZBTB16 FGF9 WNT10A MMP9 HRAS CALM3 CALM2 CALM1 TMSB4X CDH18 RPL21
NANOG PERP CDH12 WIF1 ASPN FGF20 MCAM MIR214 KRT4 NGFR GJA1 PTH SFRP1 CLSTN1 CTSK ARHGAP17 CFTR ITGB6 PLXNB3 EVC2 MCM2 DACT3 FST GDNF MGAM
BMP8A FGF17 GDF11 NOTCH4 GFPT2 RUNX3 NGF PSMD14 MMP3 FGF8 ATP6V0D2 FGF23 NRP2 VDR SDC2 DNAJA1 CLDN7 MMP14 EGFL6 DLL1 CD63 THY1 WLS FGF16 EGFR
SMAD4 KCNJ6 FDCSP EVX1 ROCK1P1 CRABP1 KITLG GAS1 TFDP3 SPRY2 CHRNB1 PIGP CCL2 NOTCH3 KLF4 FGF12 ITM2A WNT1 RGMB CSN1S1 ATG7 SMR3B DPYSL4 SCUBE1 TGFB2
AHSG SLC20A1 IGF1 CNOT8 SP3 SCN10A CCT5 BCL2 VCL KDM2B ROCK1 FOXJ1 COPB2 STPG1 JUN GLI2 LAMP2 TUBA1B OMD CDH2 SLC7A5 SV2C DNTT SRSF1 EPHA4
KRT6B NRP1 CNDP2 SMAD2 PLXNC1 NUCLEOLIN FGF7 SDF4 NLRP10 RBP2 CHD3 FTH1 LGR6 KRT17 PURA AGK CEBPZ PLXNB2 APC FGFR1 PLXNA3 PCSK6 MMP8 WNT3A SMO
ALB IFITM2 CRABP2 EFNA4 PROM1 RSPO2 EDA EPHA8 CELSR1 PDGFRA MDK ST6GAL2 TERT NTF3 ARHGAP4 DSP OSTM1 ACP4 HOXD12 FGF2 GGA1 RAB4A FTL TIMP1 NFIC
ATG12 FZD3 TRAF4 PTPRF FHL2 NRTN BCAN NCAN PLXNA1 PLXNB1 APLP1 SEMA3B SHOX2 AQP5 TRAF1 SIX5 TJP3 SIX4 POSTN VPS11 CYP26A1 SLC20A2 IL1R1 KRT15 PTH1R
ATG5 RDX NECTIN1 DAG1 CLU LAMA5 MSN PSAT1 IFNGR1 TAB1 RUNX1 CSF3R FZD1 SIX1 TGM2 KRT7 SDC3 BMPR1B BMPER PDLIM7 TRAF3 ALDH1A2 NDUFA5 ZNF22 STAT2
NEO1 IVL FZD2 GFRA1 NIPBL TNFRSF10A SIX2 TPP2 DLX6 RBP1 OCLN PLXNA4 SMARCB1 XBP1 TJP1 KLK5 SFRP2 WDR5 SV2B DVL1 SERPINB6 SMAD7 BCHE HPSE CSN3
ALX4 GDF5 GLI3 ENTPD5 EFNA3 NTN4 ARPP21 P2RY14 GDF7 MCM7 ACP5 PLS3 S100A2 DSTN LTBP3 ORM1 PRSS1 LTBP2 CD74 FMOD EFNA2 PTTG1 PITX1 SMAD6 KRT1
EPHA7 EPHA3 PIK3CA TRPM5 AKT1 CRYAA ROBO1 TRPM4 KLF9 DKK3 HGF EIF3A SMARCA4 SMARCA2 DCSTAMP KRT10 TJP2 TSC22D3 AIFM1 EFNA1 BMP5 LORICRIN CA14 ENPP1 GDF2
SFRP5 TRAF6 SDC4 TYK2 GOLPH3 KRT18 NT5E SRMS STMN2 MRAP LAMB2 MGAT4C KIF3A RING1 GJA5 PLAU CYP26C1 CYP26B1 WNT11 SLC26A4 STAT1 CTRL GADD45G RAC2 PRC1
DICER1 CSF1R COL14A1 CLMP GPI JAK3 ASXL1 CCN2 PRKAR2B SLC24A1 TMSB10 TCF4 ETV4 ATP11A DLD CAST FBLN1 BDNF FGFR3 WNT2 THBS2 NFKB1 TBX2 ATF2 JAK2
CTRC CA13 CLDN4 AQP2 ARNT SP1 CMKLR1 PER2 EPHB3 EPHA2 EPCAM
